expulsion variant
Caenorhabditis elegans, WormBase phenotype annotations

Any variation in the expulsion of gut contents compared to control. In C. elegans, this refers to the final step of the defecation cycle in which the intestinal muscle and anal depressor contractions further pressurize intestinal contents and open the anus to permit expulsion.

Identifier: WBPhenotype:0000205
Parent terms: is a defecation contraction variant
Child terms with annotated genes: expulsion defective (24)

Genes whose perturbation gives this phenotype (31):
- aex-1 (C2 domain-containing protein aex-1): (RNAi) WBPaper00032261
- aex-2 (G-protein coupled receptor aex-2): (RNAi) WBPaper00032261
- aex-3 (MAP kinase-activating death domain protein): (RNAi) WBPaper00032261
- aex-4 (t-SNARE protein aex-4): (RNAi) WBPaper00032261
- aex-5 (Endoprotease aex-5): (RNAi) WBPaper00032261
- aex-6 (small monomeric GTPase): (RNAi) WBPaper00032261
- dsc-1 (Homeobox protein dsc-1): (RNAi) WBPaper00026870
- egl-2 (Potassium voltage-gated channel protein eag): (allele) WBPaper00002305
- egl-23 (Potassium channel domain-containing protein): (allele) WBPaper00002305
- egl-30 (Guanine nucleotide-binding protein subunit alpha): (allele) WBPaper00002305
- egl-36 (Potassium voltage-gated channel protein egl-36): (allele) WBPaper00002305
- exp-1 (Gamma-aminobutyric acid receptor exp-1): (allele) WB:WBVar00242455
- exp-2 (BTB domain-containing protein): (allele) WBPaper00002305
- exp-3: (allele) WBPaper00002305
- exp-4: (allele) WBPaper00002305
- inx-16 (Innexin-16): (RNAi) WBPaper00031001
- maph-1.1 (Microtubule-associated protein homolog maph-1.1): (RNAi) WBPaper00032261
- mir-240 (ncRNA): (allele) WBPaper00041724
- mir-786 (ncRNA): (allele) WBPaper00041724
- mir-8203 (ncRNA): (allele) WBPaper00041724
- ncx-2 (Calx-beta domain-containing protein;Sodium/calcium exchanger membrane region domain-containing protein): (RNAi) WBPaper00043925
- nlp-40 (Peptide P4): (allele) WBPaper00042242; (RNAi) WBPaper00042242
- pop-1 (Protein pop-1): (RNAi) WBPaper00044833
- sams-1 (putative S-adenosylmethionine synthase 1): (allele) WBPaper00066538
- snt-2 (Synaptotagmin 2): (allele) WBPaper00042242; (RNAi) WBPaper00042242
- sup-10 (Putative potassium channel regulatory protein sup-10): (allele) WBPaper00002305
- sup-9 (Two pore potassium channel protein sup-9): (allele) WBPaper00002305
- twk-18 (TWiK family of potassium channels protein 18): (allele) WBPaper00002305
- unc-103 (Cyclic nucleotide-binding domain-containing protein;Potassium voltage-gated channel unc-103): (allele) WBPaper00002305
- unc-43 (Calcium/calmodulin-dependent protein kinase II association-domain domain-containing protein;Calcium/calmodulin-dependent protein kinase type II): (allele) WBPaper00002305
- unc-93 (Putative potassium channel regulatory protein unc-93): (allele) WBPaper00002305

Further genes annotated to more specific terms (16):
- C50H2.9
- F58E10.8
- flr-1 (amiloride-sensitive sodium channel family protein)
- flr-3
- flr-4 (Serine/threonine-protein kinase flr-4)
- fshr-1 (G-protein coupled receptors family 1 profile domain-containing protein)
- kin-1 (cAMP-dependent protein kinase catalytic subunit)
- mau-7
- mau-8 (Phosducin domain-containing protein)
- pbo-4 (Na(+)/H(+) exchanger protein 7)
- ric-7 (CRAL-TRIO domain-containing protein;DUF1336 domain-containing protein;uncharacterized protein)
- tax-6 (Serine/threonine-protein phosphatase 2B catalytic subunit)
- unc-25 (Glutamate decarboxylase;Glutamate decarboxylase 1)
- unc-26 (Synaptojanin)
- unc-75 (RRM domain-containing protein)
- ZK909.7 (ncRNA)
